DENND2B (Homo sapiens): relations recorded in curated interaction databases

DENND2B interacts with ABL1 (IntAct/BioGRID/HPRD) [PMID 9632734]; ACTB (IntAct/BioGRID) [PMID 26496610]; ANLN (IntAct/BioGRID) [PMID 26496610]; BMI1 (IntAct) [PMID 34316702]; GRB2 (IntAct) [PMID 9632734]; HNRNPC (IntAct/BioGRID) [PMID 30021884]; HNRNPL (BioGRID) [PMID 28611215]; HTT (IntAct) [PMID 32814053]; KIF14 (BioGRID) [PMID 31586073]; LLGL2 (IntAct/BioGRID) [PMID 26496610]; MYC (BioGRID) [PMID 35013218]; MYH9 (IntAct/BioGRID) [PMID 26496610]; MYO18A (IntAct/BioGRID) [PMID 26496610]; MYO19 (IntAct/BioGRID) [PMID 26496610]; PPP1CB (IntAct/BioGRID) [PMID 26496610]; SFN (IntAct/BioGRID) [PMID 15778465, 36931259]; SMAD2 (BIND/IntAct/BioGRID/HPRD) [PMID 15231748]; WFS1 (IntAct) [PMID 32814053]; YES1 (IntAct) [PMID 35044719]; YWHAB (IntAct/BioGRID) [PMID 36931259]; YWHAE (IntAct/BioGRID) [PMID 35271311, 36931259]; YWHAG (IntAct/BioGRID) [PMID 28514442, 33961781, 36931259]; YWHAH (IntAct/BioGRID) [PMID 36931259]; YWHAQ (IntAct/BioGRID) [PMID 36931259]; YWHAZ (IntAct/BioGRID) [PMID 35271311, 36931259].
DENND2B interacts with ZNF585A (BioGRID) [PMID 26496610].